Organism: Homo sapiens
Source: Gene Ontology annotations
Aspect: biological process
Evidence codes: IEA electronic annotation

Genes annotated directly (1):
- ABCC8 (ATP binding cassette subfamily C member 8): involved in, IEA

GO term: negative regulation of neuroblast migration
Any process that stops, prevents, or reduces the frequency, rate or extent of neuroblast migration.
Identifier: GO:0061855
Parent terms: is a negative regulation of cell migration; is a regulation of neuroblast migration
Regulates: negatively regulates neuroblast migration
